# positive regulation of neuron projection development

Organism: Macaca mulatta
Source: Gene Ontology annotations
Aspect: biological process
Evidence codes: IBA biological aspect of ancestor; IEA electronic annotation; ISS sequence or structural similarity

Any process that increases the rate, frequency or extent of neuron projection development. Neuron projection development is the process whose specific outcome is the progression of a neuron projection over time, from its formation to the mature structure. A neuron projection is any process extending from a neural cell, such as axons or dendrites (collectively called neurites).

Genes annotated directly (6):
- TLR9 (toll like receptor 9): involved in, IEA; IBA
- RAPGEF1 (Rap guanine nucleotide exchange factor 1): involved in, IBA
- SCARF1 (scavenger receptor class F member 1): involved in, IBA; IEA
- LRRC7 (leucine rich repeat containing 7): involved in, IBA
- DPYSL3 (dihydropyrimidinase like 3): involved in, ISS
- RIT2 (Ras like without CAAX 2): involved in, IBA; IEA

Genes annotated directly: involved in, IEA (47):
FUT9, STYXL1, NDNF, BDNF, TNN, APOE, AVIL, ARHGAP35, ZNF804A, DAB2IP, PTK7, ARF6, PTK6, MARK2, CDC50A, RET, NTRK2, APBB1, RELN, MDK, EPHA3, EP300, SETX, RETREG3, CAMK1D,
ATP8A2, PLPPR5, STMN2, PTK2B, FES, PLA2G3, PLXNB2, PRKCI, NCKIPSD, NTRK1, WNT5A, LTK, CAMK1, ABL2, ALKAL1, CBFA2T2, TOX, ATP1B2, PRKD1, ALKAL2, LYN, ITGA6

Further genes annotated to more specific terms (16):
KHDC3L, PACSIN1, CAPRIN2, GRN, GPRASP3, PAFAH1B1, ATOH7, ALK, DBN1, CAPRIN1, CUX2, COBL, BMP7, TUBB2B, BMP5, PTN

Identifier: GO:0010976
Parent terms: is a regulation of neuron projection development; is a positive regulation of cell projection organization
Regulates: positively regulates neuron projection development
Child terms with annotated genes: positive regulation of dendritic spine morphogenesis (7); positive regulation of neuron projection regeneration (2); positive regulation of dendrite development (8); positive regulation of axon guidance (2)
